Relations of Homo sapiens AVEN in curated interaction databases, through Pathway Commons

AVEN interacts with ANAPC15 (BioGRID) [PMID 33961781]; APAF1 (IntAct/BioGRID/HPRD) [PMID 10949025]; ARL4C (BioGRID) [PMID 35844135]; ATM (BioGRID) [PMID 18571408]; BCL2 (BioGRID) [PMID 10949025]; BCL2L1 (BioGRID/HPRD) [PMID 10949025]; BICD2 (BioGRID) [PMID 28718761]; BRCA1 (BioGRID) [PMID 34591612]; DDX55 (BioGRID) [PMID 33961781]; DRG1 (BioGRID) [PMID 35271311]; DYNC1LI1 (BioGRID) [PMID 28718761]; HNRNPU (IntAct/BioGRID) [PMID 26496610]; MOV10 (BioGRID) [PMID 22658674]; NXF1 (BioGRID) [PMID 22658674]; PSPC1 (BioGRID) [PMID 35271311]; RAF1 (BioGRID) [PMID 36244648]; RBM8A (BioGRID) [PMID 35271311]; RPL10 (IntAct/BioGRID) [PMID 26496610]; RPS16 (BioGRID) [PMID 35271311]; SMURF1 (BIND/HPRD) [PMID 15761153]; STAU1 (BioGRID) [PMID 36232890]; TRIM67 (BioGRID) [PMID 36215168]; VCL (BIND) [PMID 15163412]; XPO1 (BioGRID) [PMID 26673895]; ZRANB1 (BioGRID) [PMID 35944360].